negative regulation of adenylate cyclase-activating glucose-activated G protein-coupled receptor signaling pathway
Candida albicans SC5314, Gene Ontology annotations

Any process that stops, prevents, or reduces the frequency, rate or extent of the adenylate cyclase-activating glucose-activated G protein-coupled receptor signaling pathway.

Identifier: GO:0110034
Synonyms: negative regulation of adenylate cyclase-activating glucose-activated G-protein coupled receptor signaling pathway
Parent terms: is a negative regulation of adenylate cyclase-activating G protein-coupled receptor signaling pathway; is a regulation of adenylate cyclase-activating glucose-activated G protein-coupled receptor signaling pathway; is a negative regulation of glucose mediated signaling pathway
Regulates: negatively regulates adenylate cyclase-activating glucose-activated G protein-coupled receptor signaling pathway
Aspect: biological process
Evidence codes: IEA electronic annotation

Genes annotated directly (1):
- SCH9 (serine/threonine protein kinase): acts upstream of or within, IEA
